# monoatomic ion transport

Organism: Gallus gallus
Source: Gene Ontology annotations
Aspect: biological process
Further genes annotated only to more specific terms: 497
Evidence codes: IEA electronic annotation; TAS traceable author statement

The directed movement of a monoatomic ion into, out of or within a cell, or between cells, by means of some agent such as a transporter or pore. Monatomic ions (also called simple ions) are ions consisting of exactly one atom.

Genes annotated directly (1):
- OVAL (ovalbumin (SERPINB14)): involved in, TAS PMID:1942038

Genes annotated directly: involved in, IEA (180):
SCN3A, GABRA4, KCNA10, CHRNB2, HTR3AL, CACNA1I, LOC107055327, A0A8V0YJ84, TRPM1, CHRNA7, P2RX7, KCNH2, CATSPER4, GRID1, KCNH5, KCNQ4, GRIN1, RYR2, GABRG3, SLC12A3, KCNMA1, HTR3A, GLRA2, SLC4A9, GABRA6,
CHRNG, CHRNA10, HCN3, TRPC5, A0A8V0ZX85, KCNS1, ITPR3, TRPV3, GRIK4, SCN1A, HCN2, KCNA4, CACNA1B, TRPV6, GRID2, KCNE3, KCNH7, KCNG2, KCNQ3, SCN4A, GABRB3, NALCN, GABRA1, A0A8V0ZVR1, KCNC4,
TPTE, GABRP, CHRNA6, TRPV4, P2RX3, SLC12A5, CACNA1C, TRPV1, CFTR, KCNB2, KCNH8, KCNV2, KCNG1, KCNA6, KCNH6, KCNA1, TPCN3, GABRR2, CACNA1H, SCN11A, CNGA2, SCN5A, KCNQ1, TRPM2, GABRA2,
SLC12A8, KCNQ2, CACNA1G, CACNA1S, GABRD, TRPM3, KCNS3, CACNA1A, GLRB, SFXN1, CACNA1D, GRIN2B, CHRNB1, LOC101748756, SFXN4, GABRR3, P2RX4, CNGA1, SLC12A2, CHRNA2, LOC428967, TPCN2, CHRNA4, RYR3, CHRNB4,
KCNU1, CACNA1F, KBP, KCNV1, KCNG4, GRIA1, A0A8V0ZJZ3, HCN4, KCNC2, TRPC4, CNGA3, P2RX1, KCNS2, LOC395944, GABRB2, KCNE5, KCNE4, GABRR1, KCND3, KCNE2, KCNA2, SLC12A4, ITPR2, GRIK1, SFXN5,
GRIA3, GLRA1, HVCN1, GRIN3A, GRIN3B, GABRG1, KCNC1, CHRNA5, GABRQ, GRIN2C, KCNA3, SCN8A, P2RX6, CHRNA9, TRPA1, SCN2A, GABRG2, A0A8V1A2M7, GLRA3, CHRND, CHRNA3, CACNA1E, KCNE1, GRIA4, GRIN2A,
GABRE, CNGA4, KCNB1, GRIK2, CHRNB3, GRIA2, SFXN2, SLC4A5, GRIK3, ITPR1, KCNG3, TRPV2, WNK1, CHRNA8, P2RX2, KCND2, KCNQ5, SCN9A, SLC12A9, KCNH1, SFXN3, KCNF1, SLC12A1, SLC12A7, GABRA5,
GLRA4, HCN1, CHRNA1, A0A8V0Y8D1, GABRA3

Identifier: GO:0006811
Parent terms: is a transport
Child terms with annotated genes: monoatomic cation transport (568); monoatomic anion transport (112); monoatomic ion transmembrane transport (638)
